# NCIH1755

Organism: Homo sapiens
Source: Harmonizome dataset CCLE Cell Line Gene CNV Profiles
Set type: cell line
Association: gene-cell line associations by copy number variation of gene across cell lines
Measurement: copy number variation by microarray

disease: adenocarcinoma; non-small cell lung cancer (lung primary) (Cell Line Ontology, CLO_0008016)

High copy number (195):
LOC643339, TMEM236, DOCK10, ZNF804B, CFAP418-AS1, MAGI2, CD320, SNX29P2, LINC01012, LOC439994, DGCR6, BOK-AS1, P4HA1, PRODH, TSSK2, ESS2, GSC2, USP18, DGCR11, DGCR5, KCNJ13, DGCR2, MGAT5, GIGYF2, FGF1,
SLC7A13, DPP10, BUB1, YPEL1, MIR301B, MIR130B, PPIL2, YDJC, SDF2L1, CCDC116, RIMBP3, PI4KAP1, TMEM191B, PYROXD1, MYO1D, AGMO, IAPP, IRAG2, SLCO1A2, UBE2L3, RYR3, RTL10, FAM86B3P, TBX1, GNB1L,
TMSB15B, AGAP4, MIR185, MIR4761, ARVCF, TXNRD2, MACROD2, TRMT2A, MIR3618, MIR1306, DGCR8, TANGO2, NCR2, LOC284865, LINC00896, LOC388849, RANBP1, ZDHHC8, COMT, MIR1286, ZFAND4, OR13A1, ALOX5, MARCHF8, DGCR6L,
MIR3156-1, WASHC2C, RTN4R, ANKRD30BP3, TMEM72, CXCL12, LINC00865, DNTT, ZNF22, ZNF22-AS1, DEPP1, RASSF4, OPALIN, TM9SF3, TLL2, INA, RPEL1, PCGF6, NT5C2, TIMM23, PPP1R3C, TNKS2, FGFBP3, BTAF1, HNRNPA3P1,
CYP2C8, CYP2C9, LOC100130539, CYP2C18, CPEB3, NUDT9P1, CYP26A1, CYP26C1, MARK2P9, BLNK, MIR3157, KIF20B, FLJ37201, HHEX, MIR107, RPP30, PANK1, ZNF485, ZNF32-AS1, ZNF32, ZNF32-AS2, ZNF32-AS3, ANKRD1, ENTPD1, LINC00619,
LINC00840, LINC00502, ZNF74, KLHL22, CC2D2B, HTR7, ATP11A, P2RX6, SLC7A4, LRRC74B, P2RX6P, CEP55, RSU1P2, MARCHF5, LINC00841, PIK3AP1, RBP4, PDE6C, PCGF5, EXOC6, SLC16A12, IFIT5, CYP2C19, KIF11, IFIT1,
IFIT1B, ZNF518A, LGI1, MED15, SCARF2, TMEM191A, POM121L4P, ACSM6, PDLIM1, AIFM3, LZTR1, THAP7-AS1, THAP7, LRRC74BNL, CSGALNACT2, RASGEF1A, MYOF, SLIT1-AS1, LCOR, HECTD2, HECTD2-AS1, FFAR4, ZNF487, FRA10AC1, FXYD4,
HNRNPF, LIPM, MIR5100, LIPJ, LIPN, LIPF, RNLS, IFIT2, IFIT3, IDE, ZNF239, LIPA, BMS1, MSMB, NCOA4, PPRC1, NOLC1, NDUFB8, SEC31B, NOC3L

Low copy number (683):
RAB6B, DZIP1L, ETNK1, TFDP2, LINC00477, FGF6, MIR920, SOX5, CNTRL, GSN, RAB14, CNTN4, FERRY3, RAD51AP1, GALNT8, NDUFA9, DYRK4, CEP128, KCNA5, KCNA1, SACK1B, LINC01512, SKP1P2, STOM, FGF23,
TIGAR, RERG, ABR, RAP1GAP2, ART4, C12orf60, KCNA6, AKAP3, LOC642236, OR1G1, OR1A2, OR1D2, OR1A1, OR3A2, OR3A1, OR1E2, ASPA, OR3A3, SPATA22, OR1E1, PDE6H, TRPV3, VANGL2, ASCC3, LOC100506314,
RFX3, GPRC5D, ALG10, MGP, MIR614, OR1D4, DDX47, RPL13AP20, ALOX15, NTF3, KCNB2, FPGT, LRRIQ3, P2RX5-TAX1BP3, TAX1BP3, P2RX5, EMC6, HASPIN, LMO3, SHPK, MIR548F5, SYN3, MGST1, DDX3Y, PIMREG,
AIPL1, CAHM, MYBBP1A, GGT6, MIR4520-1, C17orf100, MIR4520-2, ALOX15P1, SPNS2, SLC13A5, GLIS3, ATP2A3, KIAA0753, P2RX1, TXNDC17, MED31, CAMKK1, OR3A4P, OR1D5, MIR613, CDKN1B, CREBL2, GPR19, VMO1, PSMB6,
CHRNE, GLTPD2, PLD2, C17orf107, MINK1, TM4SF5, DKFZp451B082, INCA1, SLC25A11, SPAG7, PFN1, RNF167, CAMTA2, GP1BA, ENO3, SLC52A1, KIF1C, ZNF594, USP6, MIS12, DERL2, LOC728392, RPAIN, C1QBP, ZNF232,
RABEP1, PLSCR3, SLC16A13, MIR195, BACC1, ALOX12, MIR497HG, SLC16A11, MIR497, RNASEK-C17orf49, LOC100506713, CLEC10A, RNASEK, BCL6B, MIR324, ACADVL, GABARAP, CTDNEP1, PHF23, CLDN7, ELP5, SLC2A4, DVL2, ASGR1, ASGR2,
NLGN2, TMEM256-PLSCR3, TMEM256, YBX2, ANO2, XAF1, TNK1, NEURL4, GPS2, EIF5A, ACAP1, CTNS, PITPNM3, TMEM95, DPH1, OVCA2, APOLD1, MIR212, MIR132, HIC1, CLUH, CXCL16, ZMYND15, MED11, ARRB2,
PACRG-AS1, MRPL19, SNORD91A, SNORD91B, TSR1, SRR, MNT, ALOX12P2, TNFSF13, TNFSF12-TNFSF13, TNFSF12, SLC35G6, POLR2A, SLC25A35, RANGRF, ARHGEF15, SERPINF2, PLD6, COPS3, RNF222, RPL26, LOC100128288, KRABD2, DLG4, CHRNB1,
SPEM2, SPEM1, FGF11, TMEM102, ZBTB4, NCBP3, TLCD2, WDR81, MIR22, MIR22HG, INTS3, FBXO39, MGC12916, CDRT15, VAMP2, MLLT3, TMEM107, BORCS6, MIR4521, CNTROB, TRAPPC1, KCNAB3, RPL29P2, CHD3, SCARNA21,
LOC284023, METTL16, KCTD11, TMEM88, NAA38, KDM6B, CYB5D1, SPDYE4, HTR7P1, CCDC42, MIEF2, SMCR8, LLGL1, ALKBH5, FLII, NDEL1, PAFAH1B1, CDH12, MIR1253, PELP1, MFSD6L, RPA1, BHLHA9, NUP88, CDRT15P1,
TRARG1, EFNB3, COX10, EVPLL, MYH10, TEKT1, MED9, RASD1, FLCN, TBC1D28, PRPF8, SCARF1, RILP, MYO1C, PITPNA-AS1, INPP5K, SCIMP, PER1, HES7, ALOX12B, MIR4314, AURKB, GUCY2D, ALOXE3, NTRK2,
PFAS, ANKFY1, NLGN1, WSCD1, SHMT1, TOP3A, MPRIP, HEBP1, MRM3, RTN4RL1, PIK3R5, PIK3R6, ZFP3, SMTNL2, PRB2, NLRP1, MIR4731, WRAP53, ATPAF2, EIF4A1, SENP3-EIF4A1, SNORA67, SNORD10, SNORA48, COX10-DT,
SENP3, MIR33B, SREBF1, SMCR5, TOM1L2, SERPINF1, MIR1288, ZNF286B, UBB, FOXO3B, CENPV, ZNF287, ZNF624, SACK1G, PIGL, TRPV2, SNORD65, SNORD49A, SNORD49B, SNHG29, CYB5D2, SLC47A1, FBXW10, TVP23B, SLC43A2,
CRK, LOC100130950, ELAC2, LINC00324, CTC1, ALOX15B, ARHGEF38, UBE2G1, MAGOH2P, ADPRM, SCO1, MYH3, DBIL5P, GEMIN4, TLCD3A, CFAP52, GLOD4, ALDH3A2, RNF112, MIR1180, MFAP4, B9D1, MAPK7, DRG2, FAM106C,
SMYD4, DLGAP2, EPN2-IT1, DRC3, MIR4473, MPDU1, CD68, SGSM2, TRIM16L, THSD4, LRRC75A, LIAT1, MEIS3P1, HS3ST3B1, ZSWIM7, ADORA2B, MYH1, KCNJ18, KCNJ12, NCOR1, YWHAE, KRT17P5, CDRT7, CCDC144A, SMG6,
MYO15A, ZZEF1, CDRT4, TMEM220, TNNI3K, EPN2-AS1, PIRT, TMEM238L, GLP2R, RFLNB, TBC1D26, CDRT15P2, CCDC144CP, CDRT15L2, GID4, CCDC144NL, PMP22, DHRS7B, PRPSAP2, NT5M, KRT16P3, AKAP10, SLC47A2, SLC5A10, TTC19,
MYH4, LINC00670, FAM27E5, MTRNR2L1, FLJ36000, ADCY2, TRPV1, TVP23C, QKI, FPGT-TNNI3K, DHX33, TEKT3, SOX15, TIMM22, DNAH2, ST8SIA1, MYOCD, EPN2, MYH2, NATD1, DOC2B, MYH13, ULK2, PITPNA, LINC02693,
SOX9, MIR3183, DHRS7C, TMEM132C, TMEM11, RCVRN, FBXW10B, SPNS3, MYH8, TNFRSF13B, RRAGA, ITGAE, STX8, MIR4474, SAT2, LOC284009, RAI1, SNAPC3, LINC00511, MIR3152, SCARNA8, SCN3B, RPS6, PLIN2, LGALS9B,
USP43, MIR491, FXR2, SHBG, SPECC1, HS3ST3A1, CER1, TVP23C-CDRT4, HAUS6, LINC01235, ATP1B2, DBR1, A4GNT, NTN1, ERC2, PRKCI, LRRC34, LOC100128164, SAMD7, SEC62, ACTRT3, MYNN, DTHD1, ALDH3A1, DENND4C,
PTPRD, ARHGAP44, MPDZ, ZDHHC21, PRR23B, FOXL2NB, FOXL2, PRR23A, MAP2K3, PSIP1, MRAS, ESYT3, PISRT1, TRIM42, GPR160, BPESC1, LRRC31, TERC, GPRC5A, VPS53, ACER2, CLDN11, MIR101-2, PHC3, MIR744,
INSL4, MRPS22, RBP2, RBP1, COPB2, JAK2, NME9, ARMC8, PIK3CB, PRR23C, SKIL, LRRIQ4, ZNF18, TTC39B, METRNL, LOC389705, CEP70, MOXD1, DNAH9, UHRF2, TPD52L3, IL33, RANBP6, MIR4665, MLANA,
RLN2, CD274, LINC00583, NMNAT3, INSL6, FAIM, ERMP1, BRD10, TYRP1, PLPP6, LOC339166, VLDLR, PUM3, KCNV2, ELAVL2, SLC7A14, LINC01242, ZNF286A, VLDLR-AS1, CCDC171, RNF7, RASA2, GRK7, RIC1, CDC37L1,
GLIS3-AS1, PDCD1LG2, SOX14, CLDN18, PXYLP1, OBI1-AS1, ATP1B3, XRN1, ATR, CHRFAM7A, MIR569, SLC2A2, MTAP, MIR551B, SLITRK3, EIF5A2, IFNA17, LOC653486, LOC100506388, SRPRB, RPL22L1, DMAC1, RBMS3, ADAMTSL1, LURAP1L,
PAQR9, LOC100507389, SPSB4, GK5, SPATA6L, SLC25A36, ACKR4, UBA5, NPHP3, TRPC1, LOC100289361, GHSR, RLN1, TMEM212, ECT2, CDV3, BFSP2, LOC340357, LRRC77P, PDCD10, TF, IFNA4, BCHE, CHST2, GOLIM4,
NCEH1, TNFSF10, PLS1, ZBTB46, CNTLN, PPP1R2, SERPINI2, ZBBX, SERPINI1, SLC9A9-AS1, DIPK2A, DMRT2, ZNF639, GNB4, MFN1, KCNMB3, SI, DNAJC13, IL20RB, BCL11B, DMRT3, RAP2B, ACP3, U2SURP, IFNA14,
B3GALNT1, FLJ46066, MCCC1, B3GNT5, LAMP3, ATP11B, SNHG33, WDR49, ARL14, LOC100507537, ABCC5-AS1, HTR3D, DVL3, ABCF3, DHX36, EIF2B5, HTR3E, TOPBP1, HACD4, USP13, MAGEF1, SSR3, TIPARP-AS1, TIPARP, PA2G4P4,
LINC01014, NDUFB5, MRPL47, LINC00881, ZMAT3, SLC33A1, PLCH1, OPA1-AS1, ATP13A3, PLAAT1, GP5, MGC2889, DMRT1, LINC02877, ATP13A3-DT, NPHP3-AS1, HES1, LINC00887, LOC647323, DPPA2P3, OTOL1, SPTSSB, MAP2K4, NMD3, OPA1,
PEMT, TRIM59, SMC4, CCNL1, SAXO1, SCARNA7, ARHGEF26, CFAP47
